nitrofen
Homo sapiens, Harmonizome dataset CTD Gene-Chemical Interactions

An organic molecular entity that has formula C12H7Cl2NO3. (Chemical Entities of Biological Interest Ontology, CHEBI_7590)

Link: http://ctdbase.org/detail.go?type=chem&acc=C007350
Set type: chemical
Association: gene-chemical associations by manual literature curation
Measurement: association by literature curation

Genes (81):
- ADM (adrenomedullin)
- AIFM1 (apoptosis inducing factor mitochondria associated 1)
- ALDH1A2 (aldehyde dehydrogenase 1 family member A2)
- AQP1 (aquaporin 1 (Colton blood group))
- AQP5 (aquaporin 5)
- AR (androgen receptor)
- BCL2L1 (BCL2 like 1)
- BMPR2 (bone morphogenetic protein receptor type 2)
- CASP3 (caspase 3)
- CBL (Cbl proto-oncogene)
- CCL2 (C-C motif chemokine ligand 2)
- CCN2 (cellular communication network factor 2)
- CLCN2 (chloride voltage-gated channel 2)
- CLCN3 (Cl-/H+ antiporter 3)
- CRISPLD2 (cysteine rich secretory protein LCCL domain containing 2)
- EDN1 (endothelin 1)
- EDNRA (endothelin receptor type A)
- EDNRB (endothelin receptor type B)
- ELN (elastin)
- ESR1 (estrogen receptor 1)
- FGF18 (fibroblast growth factor 18)
- FGFR2 (fibroblast growth factor receptor 2)
- FGFR3 (fibroblast growth factor receptor 3)
- FGFRL1 (fibroblast growth factor receptor like 1)
- FOXA2 (forkhead box A2)
- GATA4 (GATA binding protein 4)
- GDNF (glial cell derived neurotrophic factor)
- GJA1 (gap junction protein alpha 1)
- HOXB5 (homeobox B5)
- ICAM1 (intercellular adhesion molecule 1)
- IGF1 (insulin like growth factor 1)
- IGF1R (insulin like growth factor 1 receptor)
- IGF2 (insulin like growth factor 2)
- IGF2R (insulin like growth factor 2 receptor)
- IGFBP3 (insulin like growth factor binding protein 3)
- IGFBP4 (insulin like growth factor binding protein 4)
- IGFBP5 (insulin like growth factor binding protein 5)
- IL6 (interleukin 6)
- INSR (insulin receptor)
- IRX1 (iroquois homeobox 1)
- IRX2 (iroquois homeobox 2)
- IRX3 (iroquois homeobox 3)
- IRX5 (iroquois homeobox 5)
- ITGA5 (integrin subunit alpha 5)
- ITGAV (integrin subunit alpha V)
- KCNA2 (potassium voltage-gated channel subfamily A member 2)
- KCNB1 (potassium voltage-gated channel subfamily B member 1)
- KCNJ8 (potassium inwardly rectifying channel subfamily J member 8)
- KCNMA1 (potassium calcium-activated channel subfamily M alpha 1)
- LCN2 (lipocalin 2)
- NAT2 (N-acetyltransferase 2)
- NKX2-1 (NK2 homeobox 1)
- NOS3 (nitric oxide synthase 3)
- NPPA (natriuretic peptide A)
- NR1I2 (nuclear receptor subfamily 1 group I member 2)
- NR2F2 (nuclear receptor subfamily 2 group F member 2)
- PDE2A (phosphodiesterase 2A)
- PDGFA (platelet derived growth factor subunit A)
- PDGFB (platelet derived growth factor subunit B)
- PDGFRA (platelet derived growth factor receptor alpha)
- PDGFRB (platelet derived growth factor receptor beta)
- PIK3CA (phosphatidylinositol-4,5-bisphosphate 3-kinase catalytic subunit alpha)
- PPARG (peroxisome proliferator activated receptor gamma)
- PTGS1 (prostaglandin-endoperoxide synthase 1)
- PTGS2 (prostaglandin-endoperoxide synthase 2)
- PTH1R (parathyroid hormone 1 receptor)
- PTHLH (parathyroid hormone like hormone)
- SFTPA1 (surfactant protein A1)
- SFTPB (surfactant protein B)
- SFTPC (surfactant protein C)
- SPRY2 (sprouty RTK signaling antagonist 2)
- SULT1A1 (sulfotransferase family 1A member 1)
- SULT1A3 (sulfotransferase family 1A member 3)
- TGFB1 (transforming growth factor beta 1)
- THRA (thyroid hormone receptor alpha)
- TNF (tumor necrosis factor)
- UCHL1 (ubiquitin C-terminal hydrolase L1)
- VCAM1 (vascular cell adhesion molecule 1)
- VEGFA (vascular endothelial growth factor A)
- WNT5A (Wnt family member 5A)
- WT1 (WT1 transcription factor)
